Organism: Homo sapiens
Source: ChEA3 tissue library, other lower GI
Content: genes co-expressed with the factor in samples of this tissue

Co-expressed genes (300):
ZFAND4, NHLRC2, MIB1, UBE3A, ZNF627, PTAR1, ZBTB11, SMAD5, PTBP2, SNX13, ZNF644, PCNX4, DIS3, PHC3, ZNF12, ZBTB41, ZFP1, ZNF780B, SENP6, ATF2, ZNF148, PTPN4, ZNF678, ZBTB44, SMARCAD1,
WDR36, SP3, ZNF184, LRP6, ZMYM1, PPIP5K2, MATR3, MED13, CHD1, CASD1, ZNF484, RNF138, BRAF, CHML, BRWD3, MED23, TRIM33, SMAD4, ZNF354C, LTN1, SAMTOR, HECTD2, EPC2, RBM12B, ZNF441,
SPAST, ZNF254, ATF7IP, DNAJB14, ZBTB37, HCFC2, KLHL7, ALG10B, SPRED1, RC3H1, SMARCA5, E2F5, MARCHF7, G2E3, PAXBP1, LIN54, MBTD1, AEBP2, LATS1, FRS2, TOP2B, STAG2, PYGO1, DNA2, CAPN7,
ACAP2, BCLAF1, UBA6, TMEM106B, SCFD1, TAS2R19, SOS1, NEDD1, RBM26, LNPEP, GMPS, LRRC40, ATP7A, ZNF638, ZMYM2, AQR, ZNF17, TBL1XR1, ATRX, BRWD1, ZNF33A, TENT2, RBM27, ZNF510, KANSL1L,
ZNF420, ZNF260, PGAP1, TOGARAM1, LEMD3, MAPK8, AKAP11, XPO4, DCUN1D1, PUS7L, RLF, ELMOD2, HACE1, TAS2R14, FBXO30, ZYG11B, MKLN1, QSER1, RIF1, ZNF780A, ZZZ3, OSBPL8, ANGEL2, RCBTB2, ZNF594,
RICTOR, CPSF6, NCBP1, MAP3K7, ZNF24, NLGN1, CRYZP1, CEP120, INTS6L, RO60, GUF1, CAND1, MANEA, ZDHHC17, TTC33, ACVR2B, ZNF518B, N4BP2, KRIT1, PIK3CA, ATP11C, EXOC5, ARL5A, HAUS6, CLOCK,
TNPO1, VPS54, MAP3K2, PHF20L1, NUP58, ZNF214, PDS5A, ZNF736, RCHY1, RMP64, KLHL28, DZIP3, ZNF207, ZNF181, USP37, TOPBP1, CCDC88A, ARL5B, REST, TIGD7, USP33, FBXO3, ZNF180, CEP85L, FBXL4,
RLIM, ZNF81, PLEKHA8, APAF1, SCYL2, GPR180, ZDHHC21, TRPM7, PRKD3, TMEM168, ZNF300, PIAS2, IPO11, CACNA2D1, DCAF16, EFCAB7, CTDSPL2, TASOR, MRPS30, PAPOLG, SCAF11, ZBTB33, DCUN1D4, CACUL1, RB1CC1,
ZFP62, SPAG9, DCLRE1A, OPA1, CREB1, INPP5F, TAS2R20, POT1, G3BP1, RASA1, GABPA, PIK3C2A, RFTN2, TBCEL, XPO1, MAP3K1, NAA30, ZC3H11A, MON2, FBXO11, SUV39H2, SNX14, GPBP1, EPM2AIP1, ZNF107,
PRMT3, CCNJ, SPATA6, ATAD2B, HS2ST1, WFDC11, ICE2, TBC1D23, HNRNPLL, SMC6, ZFX, ZNF227, KATNAL1, AGPS, TRIM23, PPM1A, CNOT7, EVI5, GNPDA2, APPL1, TMEM65, SP4, N4BP2L2, ZNF112, YTHDC2,
PPP1R12A, ZNF654, ZNF33B, MTX3, PPP6R3, DCP2, FASTKD2, ZNF451, RAP2A, CARNMT1, STRN, ST6GALNAC3, INTS2, DPY19L4, KLHL15, NUFIP2, ZNF624, MAP4K3, NSD3, UBR1, BMPR1A, RHOT1, TMED8, PPP2R5E, TIA1,
GPAM, ARHGAP12, RSPRY1, TAF5, CDH12P2, MEX3C, MAP4K5, AFF4, TUBE1, RP11-536C10.3, ZFYVE16, HLTF, FUBP1, THAP12, ZNF711, ZNF45, ZMYM5, TRAPPC13, INTS8, IREB2, TADA1, CHIC1, ASB4, MFAP3, TAS2R31

Transcription factor: ZSCAN12 (zinc finger and SCAN domain containing 12)
